Divergence nystagmus
Homo sapiens, Human Phenotype Ontology gene annotations

A condition in which both eyes beat outward simultaneously.

Identifier: HP:0030691
Parent terms: is a Nystagmus

Genes with this phenotype in their diseases (1):
- PGAP1 (post-GPI attachment to proteins inositol deacylase 1): intellectual disability, autosomal recessive 42 (OMIM:615802, 1/1)
